Organism: Caenorhabditis elegans
Source: Gene Ontology annotations
Aspect: molecular function
Evidence codes: ISS sequence or structural similarity

Genes annotated directly (1):
- dbl-1 (Protein dbl-1): enables, ISS PMID:9847238

GO term: BMP receptor binding
Binding to a BMP receptor.
Identifier: GO:0070700
Synonyms: bone morphogenetic protein receptor binding
Parent terms: is a transmembrane receptor protein serine/threonine kinase binding
